HBP1 (HMG-box transcription factor 1) (part 2 of 2)
Homo sapiens, GTRD 20.06

Method: at least one ChIP-seq meta-cluster of the factor in the promoter, -1000 to +100 bp from the transcription start site

Bound genes, continued:
PIP4P1, FOXP4-AS1, ENSG00000234678, POLR1G, AQR, EIF2S1, ZNF345, FAM21EP, ENSG00000283635, ENSG00000229931, NDUFA9, CTNNA1-AS1, C5orf24, GFER, NEDD9, AC022146.2, GALNS, SH3GL1, DNAJC27-AS1, ZNF674-AS1, ZNF724, CLUH, BDH1, PTDSS2, SCAND3,
CNN3, ERLIN2, PARD6A, ILKAP, IGFLR1, ACD, HHATL-AS1, TVP23B, RAB5A, FKBP9, RNVU1-6, OSCAR, ENSG00000228293, PDGFB, CLCN6, AC019131.1, GSTK1, MAN1A1, LINC00881, CNOT6, ORC1, HLF, RNF216, AC022364.1, HAL,
PDK1, CHEK1, SURF4, ACTN4, TMEM38A, VPS51, BZW1, TTC13, XKR9, BBS1, CBY1, TTC31, MYL12A, ENSG00000283352, ANKRD37, THAP6, CABIN1, AL023806.1, SPRYD4, H3C7, CYB561D1, MED27, PRKRIP1, RPL24, CNOT7,
TFAM, OGFOD2, SP140L, ARMC6, BRD8, RAB30-DT, ZNF581, CCDC77, UBA6-DT, GON7, ESCO1, FEM1C, AL109811.4, ZSWIM3, TSR3, HROB, SLC17A5, ENSG00000245281, SOCS3, SLC66A1, DCTN3, PTBP3, ENSG00000198211, SEZ6L2, SMTN,
ZNF778-DT, CDK2AP2, SMG7-AS1, SGK3, HDDC3, ENSG00000269646, CDK7, ALG11, SDC1, ATXN2L, AC009133.4, SEC31A, HYPK, NRL, ATP6V1H, TPP1, ORC3, SCAMP5, CHTOP, SPRED2, SORD, ORC5, NUBP1, TXNDC17, PAXBP1,
PARN, AC007029.1, TRMT11, ATP6V1G2-DDX39B, TEX10, MYO1B, EEF2, NUP85, CDK5RAP1, ASB1, SNHG4, DNAJC19, CMC1, RELB, CAMTA2, HSP90AA1, ANKEF1, CTH, RAI14, GATAD2B, AC135178.4, MST1L, TFPT, MOB4, ERCC5,
CMC2, NSUN6, RPP30, RBM14-RBM4, RPS12, DIS3L2, IZUMO4, RPS27, FIS1, MAPK8IP1, ENSG00000279407, NUP133, CRTC3-AS1, NHP2, PDCD7, TMEM245, TNRC6A, LEO1, KIF9, LOC101927687, POM121C, DROSHA, SNX5, AL356652.1, CRTC1,
ZDHHC18, ALG8, RNASET2, CARF, ENSG00000272556, C6orf62, PTEN, RHBDD2, POLE4, USP4, TSFM, FNIP1, FOSL2, ATG3, SRA1, MAP4, PKM, UBQLN1, GAPDH, RTBDN, CFL2, TSPAN9, ENSG00000247735, NDUFV2-AS1, BUD31,
PLCXD2, USP42, OCIAD1, FN3K, AC004771.3, ENSG00000244036, IRAK1BP1, PTCD1, PSMG1, TBL2, ZNF318, GLRA1, ENSG00000250938, DNAAF19, FEM1B, VPS16, NUDT2, ENSG00000251131, PRPF8, PSMA5, TRNAU1AP, RSAD1, NFKB1, ENSG00000219993, MAPK8IP3,
PNP, FLAD1, AC009961.1, GBF1, APLP2, SRP14-DT, XPO5, ENSG00000228801, FMNL3, CDC7, PTPRN2, UBL7-DT, BSDC1, ENSG00000227014, TRMT61A, ZBTB11, NME6, SLC39A11, IDH1-AS1, AC010327.5, LIN28B, RBM34, RNU6-1276P, AGK-DT, DAB1,
KIAA1143, RUNDC1, SSBP1, RCOR2, LEPROT, ZBTB34, RANGRF, LOC101929566, PDPR, COG2, TMEM51-AS1, CKS2, INTS1, VPS13B, ENSG00000260170, TYW1, SC5D, SLC33A1, FRA10AC1, H2AZ2, ZNF556, DCXR-DT, ENSG00000272146, RNF122, MRPL14,
RFT1, RAP1GAP, DDX23, MIR6781, RPL23AP82, HCFC1R1, FRAT2, TFIP11, FUCA1, MTFR2, FLNA, LINC01844, EXTL1, ENSG00000270604, ELOA-AS1, ENSG00000239969, BRF2, SCAMP1-AS1, AC004233.2, RIOX1, SRP54, MIR4515, DENND1B, LZTR1, CDC37,
GINS1, AL359182.1, KCNH6, SGSM2, ZSCAN5A-AS1, NOLC1, SEC1P, SMARCAD1-DT, RNF167, R3HDM1, TGFB1, TCFL5, ENSG00000167774, PLEC, ENSG00000215154, INTS8, SIRT1, ENSG00000233780, NIP7, TAF13, FBXL9P, SENP6, TEAD4, PPT1, DTL,
ENSG00000238058, DLX6, MIR17HG, PAFAH2, GRB7, MRPL38, CDR2, ENSG00000244255, RPS24, FRRS1, SMARCAL1, ZNF181, GABARAP, PNISR, USP12, TBX3, EIF3G, PRMT7, RBFOX2, AC137630.3, GPT, OTUB1, SPEF2, IER5, CCT6P1,
ENSG00000182621, ZNF282, ZNF182, SEH1L, SLC7A6OS, DHX33, E2F4, OPTN, SSH2, MMP11, ZC3H18, ENSG00000237945, FKBP1B, E2F1, ENSG00000257921, KTI12, CLN8, DDX21, MIR22HG, AC015912.3, CKS1B, AASDH, LIN52, CORO1C, MIR153-1,
RNF166, H3C12, TMEM79, KCNC3, CAP1P2, TOMM22, SPATA24, ABHD4, DUS1L, ABCB8, FAM133B, TMEM186, NPDC1, CEP55, ADNP, LINC01431, ZNF626, PYCR2, TMA16, TPI1P2, LRP6, MTCH1, LYPD5, FAM187A, GMCL1,
TADA2B, GRB2, ENSG00000267084, LTO1, ENSG00000245059, ENSG00000260742, AC233992.3, COPB2, GFM2, C2orf72, SUPT16H, YTHDC2, RBAK, RANBP2, CC2D2B, ARL6IP6, AGBL5, MIR5708, ZSCAN5A, ULK3, VTI1A, PPP1R3D, U2SURP, FBXL15, THPO,
ENSG00000269921, APBB2, LINC03100, ZBTB41, PTPN1, CDK12, SLC45A4, ENSG00000230641, RSPRY1, TJAP1, RNF213-AS1, SLC9A5, UVSSA, CEP162, ZNF596, BARHL1, RPUSD1, PDZD9, NRF1, AHSA2P, SNRNP48, ZNF598, MYL12B, GGA2, PPIP5K2,
RPL18, TUBA1B, AMACR, PSMG3, MRPS23, EIF2D, RBM28, UGT2B4, LTA4H, RHOA, CEP126, IFT80, TUBB2B, CBLC, ZNF367, RGL2, RUVBL1, ALG10B, NDST2, TEX9, POLQ, FANCE, CEBPA-DT, ENSG00000261094, STX16-NPEPL1,
SINHCAF, BTG3, TWNK, YWHAG, B2M, CCDC91, SNHG29, SIGMAR1, ALKBH8, EPCIP-AS1, SNHG33, CCZ1P1, TXNRD1, BCL7C, HSP90AB1, CLDN12, KIFBP, NR3C1, ENSG00000259595, AL137802.2, NVL, CCT8, RPN2, RPL7, MTTP,
MAP1LC3B, ORC6, MED19, REEP4, GPI, SULT1A1, TYW1B, GDF5, NKAPD1, ENSG00000196096, WHR1, DPY19L3, LINC02889, PFKFB3, ENSG00000272562, KIF22, ENSG00000267699, ENSG00000269307, LRSAM1, REEP6, IRGQ, C10orf88, ARFGEF2, THADA, TBPL1,
SNORD25, KBTBD7, AKR1C3, WRAP53, TXNRD2, B4GALT2, TOLLIP, FAM220A, ZNF461, ERGIC3, MRPS17, ZNF354B, SLC37A4, MYBL1, FBXO24, LIG3, CEP135, DDX1, TGDS, POLR2J, LINC01409, ABCA5, SMG1P3, NEMP1, TTC7A,
SBDSP1, ISCU, ATXN2-AS, TBK1, ARMC1, RN7SL736P, ACTN1, ENSG00000273269, RBM15B, TMEM268, PPP2R5A, SLC39A7, UBE2H, CCDC121, PGBD1, C18orf54, EIF3F, FAM13A, SPPL2A, CSNK1D, PSD, SCGN, CENPH, EYA3, PDIA5,
ADSS1, RPS27A, ZNF526, RBM23, ENSG00000225173, ENSG00000260874, AP001178.1, PDXDC1, MIR4521, TRMT5, RAB27A, ZNF263, WBP11, LOC105372705, H2AX, TM2D3, POLR3D, TXNL4A, LIMS1, TMEM230, UBL3, XYLT2, FBXO22, HCG25, RNF227,
ZNF606-AS1, DUSP28, STK32C, FSAF1, NUDT4, RPS28, CFL1, PARG, ENSG00000279584, TRAPPC2L, SPON2, ARRDC3, NOL12, ZNF426, TUT1, ENSG00000242337, ISLR2, HARS2, RHOJ, THAP10, NFKBID, RRP36, ST20, ENSG00000273217, ZNF195,
ENSG00000267173, ENSG00000273734, SMG6, MGST3, RNF168, SNORD27, C19orf73, TOM1L1, JAML, SNORD48, ATR, TLN2, MCM4, TSN, CFDP1, ATG4C, HEBP2, SYNE1, ARMC7, MRPL21, H3-3B, LSR, SPNS1, CFAP184, RPS23,
GLI1, MYL6B-AS1, PNRC1, F7, LARP7, INSR, IMPDH2, WDR5B, ZNF331, MIR193BHG, HOMER1, LINC01273, RFC2, ZNF500, MRPL17, MAP3K13, ENSG00000255992, FAM217B, ENSG00000258101, ANKS1A, UBE2D3, PSMB7, POLR3G, POLR1B, SNORA13,
H2BC26, HDGF, MTRES1, MVD, BICRAL, FCGR2A, FBXO46, ENSG00000233396, AGO3, COPS8-DT, DDX19A, AC090607.5, SLC9A1, STAG3L5P, DLGAP5, SMAD4, ENSG00000229582, GCNT2, TTPAL, ATP2B4, TSSK6, ENSG00000232065, ARK2N, HMBOX1, LSM10,
GLUL, BORCS8, ENSG00000237980, UBAP2L, IREB2, GNL3, SMAD5, MBTD1, JSRP1, CLPTM1L, MIEF1, BCLAF1, Z82244.2, ZNF485, ENSG00000256646, RPH3A, ENSG00000275688, PACSIN2, ABHD14A-ACY1, BCAR3, TADA1, KRAS, CFAP57, CLDN7, AC074327.1,
OGT, SNORA24, NOP14, ENSG00000197099, MKLN1, SNF8, FAAH, SKA1, VCP, UBXN11, RAB17, C2orf68, GEMIN7, AKAP3, VMP1, ZMAT3, CENPF, CD274, WDFY1, LNPEP, METTL15, MIR933, RAD50, WASL, CDCA8,
GLRX, TICRR, ZNF775, PGS1, RBM39, ENSG00000231188, FRAS1, AL132711.1, FGF18, SFXN5, UGT2B10, CTSB, MYBL2, ZC3H6, DCXR, ENSG00000280671, TUBGCP5, WDR11-DT, SMC2, EXO5, PTTG1, MAZ, DDA1, ZNF668, POLE2,
C3orf38, LSG1, TLCD4-RWDD3, MAHAC, VARS2, UBP1, CAMKMT, YTHDF2, FAM114A2, SEC14L1, ENSG00000235042, PIGC, ATP5PO, RANBP6, GSR, AL121906.1, ENSG00000259467, ACOT8, ANKRD13C, AL355297.2, SLC25A14, RHOB, SRRM5, ENSG00000120709, CNOT11,
ARHGEF7, PDF, FGD4, CITED2, MAD2L1BP, ABCF2, MTSS2, ENSG00000243766, PLPP5, FTO, HAAO, EIF5B, CIB1, ENSG00000240050, LINC02980, APBA3, PLK3, DDX31, ABHD17B, DNAJB13, AC016405.2, ELMO2, ZNF274, HNRNPU, METTL18,
MACO1, GSTCD, MTERF4, HNRNPF, GADD45B, ZRANB2-DT, ACAD11, USP7, MXI1, GANC, CEACAM1, ZNF527, ENSG00000213204, ENSG00000260285, ZNF550, ENSG00000124593, TBC1D16, ESYT3, C6orf136, VPS37B, NUDT13, ENSG00000249740, MRPS15, TUBB2A, CRIM1-DT,
CLK3, UBR4, COPE, TTC23L, ENSG00000269637, AL357033.3, EIF3J, CLIC4, BLOC1S5, ABT1, TMEM258, CENPU, CBLB, ENSG00000228839, ERBIN, SRP14, ENSG00000279865, RFC4, ESRP2, SLC12A9, ZNF335, TMEM51, ZKSCAN2, TOMM40L, LDAH,
NOL9, NBAS, B3GAT3, PLEKHB2, MON2, UBE2T, MSRB2, MIR4466, TUT4, ENSG00000260498, EXD1, EIF2B5, SLC24A1, ATP7B, ATG5, ASXL2, GTF2F2, CHGB, ENSG00000257489, CYB5D2, PPP2R5B, TEFM, OXLD1, SRM, NUP205,
GOLGA5, CAPN10, TAF10, POM121, FAM47E-STBD1, YIPF7, MTA2, AC009118.2, PRKAA1, ELK4, MBD6, EFCAB13, LINC01600, OR7E14P, NDC80, LYPLA2, UQCC2, RPL36, OXTR, TNPO2, METTL3, LYPLAL1, VCF1, GOLGA4, ENSG00000280187,
COPB2-DT, ZKSCAN4, METTL2B, UBTD1, IFT172, RPS3A, WWP2, RAD18, RPL17, APOC3, ANAPC15, ZNF284, ACAD8, VSIG10, DCP1A, RLIG1, ROPN1L, ECD, ENSG00000277469, ATF7IP2, MSH2, CYP1A1, PRPF40B, ENSG00000275693, ENSG00000257052,
CDK11B, FBXO5, MIS18A, SLC35B1, MCM3AP-AS1, ENSG00000233058, MAGOHB, GLE1, SND1, CYB5B, COMMD6, DIDO1, CEBPZOS, NOL3, ALKBH4, EXD2, TBCCD1, PBRM1, ZNF43, ENSG00000248503, ELAVL1, PSMA7, ZKSCAN3, MISFA, DYNLT1,
CFAP43, WASHC2C, ZSCAN9, CALCOCO1, ATAD2, TRIM26, SYNM, PTGES3L, SHPRH, ZNRF2, PRKCA, NUP62, FBXL20, GPAT4, UQCC4, FANCI, CEBPA, SECTM1, CRAMP1, SEC62, IMMP1L, RPS27L, AL138831.2, SLC7A2, PKMYT1,
RIMOC1, ERCC6L2, DISP2, AC008592.2, MOSPD2, LOC105371083, HNRNPAB, MFF-DT, ARID1B, UBE2D4, RNF128, ELOVL6, SLC27A5, ACSF3, APTR, CFAP61, SLC7A6, GINS3, HAUS5, ITGAE, CDIPT, SMAD3, MTG2, CIT, IER5L,
RPL26L1-AS1, TWF2-DT, JAK3, INTS13, SENP2, GOLGA7B-DT, ENSG00000235214, NUP188, FAT1, TAF2, ZBED8L, TCEA1, TACC3, UBE2M, SRSF6, HNRNPM, RFESD, COPS5, SNAP25-AS1, ENSG00000272933, ZNF217, LINC02363, COA1, GSDMD, BCDIN3D,
AGK, NUP54, SNTG1, VAMP4, SNIP1, LMNA, KIF18B, RPL7L1P8, HS3ST3B1, LOC100130612, H3P41, RNU2-17P, CMTM8, ARID1A, TLE1, INTS9, ZC3HC1, ANKRD11, CDKN3, IPO8, PTCD3, H4C5, C1orf50, DNAJC24, MRPL10,
SMU1, NR2C1, ENSG00000272822, TF, FN1, SPSB3, RBM18, CSNK1G1, IARS1, MYC, DNTTIP1, RCHY1, CCDC6, ENSG00000271335, MINCR, KIAA0319L, DPP8, ISY1, KBTBD2, URGCP, ENSG00000228288, ELAC1, SERPINF1, CISD2, DDIT4,
USPL1, MTO1, TMCC1-DT, COX5B, MTUS1, OVCA2, SSRP1, RWDD2A, ENSG00000151327, SOD2, DSCC1, DDX3X, HIST1H3B, POP7, PSMA2, TRAIP, AL138966.2, RNF19A, CTSH, SKA3, UBE2Q1, MARK4, SH2B1, CCDC174, RND2,
ZNF91, KCNK12, BHLHE40-AS1, BCAS2, MZT2B, SLC7A5, COPG1, PCCA, NUDC, EZR, MIR7-3HG, ENSG00000255292, PRADC1, CADM1, LIMK2, CDKL3, AC134043.2, WDSUB1, SNORD95, YBX3, SLCO4A1, NT5DC2, AC002470.1, HADHB, DNAJB1,
CCDC15, BMS1, FEM1A, CCDC25, CHPF, CBX5, TMEM43, STMN3, MED6, ADPGK, ENSG00000196295, PAFAH1B3, EFCAB11, GALNT4, MRPL48, AC020931.1, ENSG00000268889, MAB21L3, UBE3D, ZRANB2, KIAA1586, CCL15, ZNF514, NDEL1, WDR62,
SCAND3-AS1, TTF2, IKZF2, VPS13B-DT, HYCC1, TUBB4B, NQO2, MAML3, DMGDH, RPL13A, CTPS2, AGPAT1, AC093904.1, RARS1, RPL34, GOLT1B, SPC24, TMBIM6, KCNQ1OT1, VPS28, TUSC2, SNORD49A, ERV3-1, AL136309.4, BBS10,
ST3GAL6, KIAA0586, SUGP2, SLC1A5, KLHL24, NMNAT1, CCDC124, ZNF768, SLC25A46, MRPL27, CRY2, LYRM7, SDHD, COX6B1, RMDN3, SLC35B4, GTSE1, PSMD11, LSM5, MMUT, MORC3, MIR194-2HG, POLE3, CCDC61, NUMA1,
FMNL2, HNF4G, DUSP12, ST20-MTHFS, IGHMBP2, PIM1, FUT5, NOXO1, BDP1, SNORA14B, KIFC1, FBH1, MAD1L1, ENSG00000259867, POT1, ADSL, KDM8, ZNF593, PGRMC2, WEE2-AS1, CGGBP1, PGAP2, LIN28B-AS1, LAMTOR5-AS1, MYH10,
NCDN, LATS1, KCTD9, SRSF5, HINT2, FOXQ1, DDIT3, SERF2, DOCK1, CORO7, NDUFV1, EBNA1BP2, MED15, ZNF221, DIAPH3, MCM10, ZNF827, ENSG00000224043, RPS2, CSF1, FMO5, ZNF878, AMDHD2, RBMX, MRPL53,
NDUFS4, UNC45A, CLIP1, TFAP4, TRMT13, SPATA17, STX16, C6orf89, CABLES2, DCAF5, ETV4, ALDH1A2, GMDS, YEATS4, EPG5, RABL3, REXO5, LOC101927572, GLS, PUS10, STOML2, PNPLA8, WDR35-DT, CFAP54, H2AC25,
AC005920.4, ZNF708, PTRHD1, TMOD3, DGUOK, PHLDB1, RPGRIP1L, AL031665.2, ACVR1, TFPI, NEURL2, RAD52, NUP37, SYNCRIP, NGRN, GTF3C4, NETO2, ZNF148, FAM161A, SH2B2, CDC26, ZNF337, BABAM1, DNAH11, LSM8,
PPP1R3E, CDC42SE1, RAP2B, ENSG00000244627, ENSG00000254732, ADCK1, RORA, RPLP0, CSTF3, ENSG00000273299, TUBG2, C12orf60, DNAAF5, MRPL30, TAP2, C5orf63, ABAT, DCAF8, GXYLT1, TMEM63B, CAB39L, PPM1D, PISD, PDCD5, HELLS,
ETFRF1, PYURF, ENSG00000267228, NCSTN, DDX47, AJUBA, AKR1A1, GLUD1P3, CFTR, CHAMP1, TIMM10, OTUD6B-AS1, HASPIN, GET3, HLTF, NTAN1, LONP1, DZIP3, ID1, MVB12B, C1GALT1C1L, ZNF143-AS1, AC105137.2, ENSG00000267334, MIR3622B,
ZFYVE21, ALKBH5, HSPE1-MOB4, RCE1, CCNA2, ARHGEF1, LEMD3, HSPH1, TACO1, RNF139, EARS2, ENSG00000280717, MCMBP, EWSR1, CDC14A, ENSG00000279650, TMEM87A, ENSG00000262583, NECAP1, MIR5188, TMX2-CTNND1, NPPB, DNAJB12, ATP13A4, CIAO2A,
SUB1, AFF4, SLC3A2, TARDBP, CDT1, ZNF620, LANCL2, H4C3, HCG18, ASCC3, EBPL, AC005332.4, PCBP1, GRWD1, PHKG2, ALAS1, AC005342.1, SPAG8, TMEM138, AC078846.1, ZSCAN22, ZCCHC9, STX4, ATG12, EVI5,
MAPK11, RRAS, MBD5, TSLIG3C, ENSG00000240063, STC2, HM13, SMC4, HSPA9, AC111170.2, YPEL3-DT, RASGRF1, PCK1, PFAS, TRIM25, ENSG00000273998, AC104472.1, CD300LG, TNPO1, COX16, MED26, NPHP1, RMDN1, LRGUK, PIGO-AS1,
RAD9A, VAT1, TMEM41A, TOB1, NDUFA2, TADA3, MIR132, IK, CATSPERD, ATXN1, CYB561A3, ABCC3, USP53, PHF5A, SLC25A21, Z93930.3, LINC03009, ENSG00000257878, LRRC37A3, LTAP1, SAP30BP, INTU, PRO1804, ZFYVE26, ELF2,
DAXX, SKIL, BCL6, NSUN5, SH2D2A, TEF, SLC71A1, ZNF721, ADAM17, LEPR, ENSG00000259251, VPS45, STX3, GDI2, EIF2AK1, ATF5, ENSG00000275674, PLPP6, INPP5K, ECI2-DT, PLEKHM3, NOM1, ENSG00000269139, CCZ1B, ALB,
AC024575.1, ENSG00000274259, ENSG00000259088, BRD3OS, YBX1, RRM2, PITHD1, THAP4, LNC-LBCS, SLC12A5-AS1, ENSG00000258924, FTSJ1, TTC19, PDAP1, BCL2L2, LRRC14, NDUFC2-KCTD14, ELL3, CSK, NABP1, EXOSC3, ENSG00000268858, UBXN2A, NCBP3, OSMR,
PLPP3, UFC1, ZNF407, SPTAN1, TMEM198, NCAPH, RFC1, ERH, TRIP13, ENSG00000271040, EIF4A2, DDX52, ITGA6, TUFT1, GAS5, MFAP3, ALDOC, KRABD5, MRPL32, RCC1L, DNAJB11, IFT81, TAGAP-AS1, H2BC17, KLHDC2,
WDR74, ENSG00000235010, DNA2, CDK4, HNRNPUL1, NKAIN4, PIGF, MIR638, MTOR, RNU5A-1, LOC389602, SNHG5, CCDC68, PTPN11, SLC17A9, EXO1, NUDCD1, SERPINE1, ZNF621, ACOX1, ENSG00000258384, CNIH4, AC092944.1, KLHL7, UFL1,
C22orf46P, HLA-A, HDLBP, PTPN18, CYP19A1, VASN, TGFBR2, CDHR2, CDNF, FAM111B, LRRC27, LRRIQ3, HK2, NAGK, POLR1A, PDZD11, COX7A2L, BICRA, TBC1D2, SMLR1, ST7L, TRIM24, RIPK1, ATP7A, AL034548.1,
NOL10, MKS1, TRIM33, CP, SLC44A1, KEAP1, KIAA0753, EIPR1, FARSA, UBL5, SVOP, RN7SL346P, SLC39A3, TMEM208, FABP5P3, TRAM2, ZFHX2, ARHGAP18, C8orf44, HCN3, AC016257.1, EIF3H, TNFRSF12A, BRI3BP, AC022201.2,
CAMSAP1, MAP3K14, MTFP1, GLYCTK, ASPHD1, NEK9, MTHFSD, AXDND1, TM9SF2, RECQL, SCTR-AS1, AC008686.1, CAMK2N1, DLG1, MOCS3, USP54, IGF2BP3, ENSG00000254635, CCDC14, GSS, WASHC2FP, FOXRED1, ENSG00000273015, SHCBP1, POLD3,
ANKMY2, LOC105372295, ENSG00000280129, MUS81, WDR13, TRIM4, ACSL6, MISO1, SRSF8, PPP1R21, YLPM1, GUSBP1, LARP4, TRMU, TMC7, PDE6D, PSMC1, PTK7, CEP83-DT, MHENCR, RB1CC1, ZNF253, CPLX3, SOCS6, PELP1,
GALNT2, DIAPH1-AS1, MIR5696, MANBAL, UBXN6, ZFP62, PPP6C, WDFY2, ASH1L, SOCS4, ESR2, IRAG1-AS1, PIP4K2B, ENSG00000181135, CEP128, MRPL43, ECHDC2, LRRC57, SRSF11, G3BP2, PLS1, MDN1, CEP164, PPT2-EGFL8, MARK2,
CMTR1, CPLX2, SPCS3-AS1, COPS7B, ORMDL3, SNX10, ENSG00000259699, ARL13B, PIGB, TRIM8, AKAIN1, GPX4, HBZP1, RBBP9, RCC1, MRPS18B, RAB4A, STUB1, MASP2, LRCH4, PDSS2, CCDC146, ABHD17A, EXOSC2, DLC1,
SNORD54, LOC107984643, SLX9, RC3H1-DT, POLR2B, UQCC1, STK17A, ZNF143, CPNE3, SRCIN1, DOC2A, SDCCAG8, ENSG00000152926, PPP5C, TP53INP2, TMEM165, ANKRD1, CAT, MED24, C3, IPO11, PIGO, CTR9, SNORD2, PECR,
CFAP410, ENSG00000255568, LIX1L-AS1, NOP10, ENSG00000260274, MPST, TMEM135, SMIM7, ENSG00000278922, MISP3, AC008572.1, SOX2-OT, TRIM39, RNF145, VPS33A, ENSG00000253582, CSTPP1, H1-9P, MRPL11, MARCHF6, BECN1, HCFC2, ZNHIT6, ANAPC4, COMT,
RBP4, ENSG00000239523, CHCHD6, ENKD1, ADH5, NPW, SEMA6A, SF3B5, FNTA, ANKRD13C-DT, AC040914.1, ZNF680, TMCC1, SIX4, GDE1, AIMP2, INTS12, SNORD50B, SEC22C, AC008443.4, LOC100506235, ISG15, PSMB1, LYST, RNASEK-C17orf49,
TEN1-CDK3, HECTD4, HSD3B7, NUP155, NR6A1, BIRC6, VGF, EME1, AMD1, CALM1, PALB2, PLOD2, AL731577.2, FILIP1L, ENSG00000256100, MND1, RBM27, RECQL5, ITPR2, ROCK2, BKGD, BCKDHA, CWC25, HMGB1, SDHA,
PRELID3A, NEK4, ZNF579, SNORA78, KNL1, THBS3, DCAF7, SLIRP-OT1, AC117394.2, ING2-DT, ZNF706, SOS2, TPH2, FITM2, GMDS-DT, ENSG00000257355, HSD17B11, AAGAB, GRSF1, TNS3, AL360270.3, RWDD3, PLEKHH3, SPAG9, MAPK6-DT,
HTT, BUD13, NACC1, AC009812.1, CUEDC1, SCAMP1, MTX1, TRAM2-AS1, YIF1A, AC084871.1, ABCC2, CENPT, RMI2, ENSG00000273155, XPO6, COMMD2, SAE1, ST3GAL2, ECE2, UCHL5, SECISBP2, SEPTIN2, RPL27A, ZNF646, ERCC3,
ZNF503, RMND1, STEAP2, MALAT1, PML, WASF2, CARD8, ENSG00000259943, XRCC2, KIAA2013, PRRT3-AS1, SLC38A6, MAN2B2, ACTA2, CDKN1A, C4BPB, CLEC16A, RPS11, TIMM23B, PPM1A, ERF, PDE7B-AS1, ENSG00000197182, CIAPIN1, ZFP36L2,
CIDECP1, RN7SKP92, ENSG00000282827, NCAPH2, LOC101929270, LRRC40, CYCS, SLC39A14, ATAT1, AKAP11, FAM149B1, RPH3AL, RABGEF1, STAU1, RELT, NRAS, KIAA0825, DDIAS, PRCC, ALG5, AAMP, KLHL12, SLC28A2-AS1, ENSG00000225650, MNMIP1,
HES4, ENSG00000255508, ZNF8-ERVK3-1, KIF11, PLK1, ZBTB10, CCDC86, SLC39A9, TIMM23, RIMKLB, SRSF3, ICE1, MRPL24, ATP5F1E, SCAPER, KANSL2, MGAT1, CDADC1, CNPY3, INTS2, AC009126.1, MLLT1, LITATS1, E2F3, MAD2L2,
VIL1, CCNL1, FAM86C2P, ILF3, ENSG00000261067, ETS2, ZNF382, ZC3H12D, MARS2, PMS1, SPMIP6, ACY1, NEMF, PSMB3, TXNIP, ZBTB17, PPP1R10, RNF157-AS1, BCKDK, PITRM1, SMPD4BP, RAB30, MYBBP1A, CUL7, RPP38-DT,
CDC25B, EXOG, LIN54, ENSG00000254929, AC254633.1, DBF4B, OTUD7B, ZSCAN16, ZNF473, H3-3A, SRSF10, ZNF184, MTREX, FOXO3, LASP1NB, SMARCC1, HNRNPA1, MTMR11, SPATA13, NDUFV3, CHP1, MPHOSPH6, NUP98, KDM1B, TOB2,
UBE2V1P4, DNASE1, NDE1, LCLAT1, PRPF38A, BIVM, ATG2A, EHBP1, ZNF8, ZAR1L, RAD51B, POGK, PTP4A2, PDE11A, PRR14, C6orf47, E4F1, ENSG00000272663, FARP2, TFE3, MLXIPL, NEPRO-AS1, UEVLD, COPS6, TMCO6,
LINC00921, CARHSP1-DT, CDC45, SOCS3-DT, CHRNB2, NORAD, HSD17B14, SUPT7L, CCDC59, GOLGA2, AP3S1, ENSG00000228737, PPIL1, HRH3, AC133552.5, CCNB1, MANF, TRMT61B, MYO9A, PHC2, CSRNP2, MICOS10-DT, PASK, NCOA7, COX8A,
KDM3A, CEP120, PIERCE1, TCIRG1, MBLAC2, TATDN2, ATP5IF1, LNCTAM34A, ADCY4, MTNAP1, CELSR1, SPDL1, TBC1D23, ENSG00000272145, ACLY, CRY1, EDC3, ACP1, SPRY4, CHMP1B, TOP2A, BET1, ENSG00000279212, CA13, LDB1,
MTERF1, STARD10, LINC01569, HNRNPH3, ZCCHC17, RHEB, MTRFR, INTS5, RANGAP1, EMC9, PPP2R5C, TTC9C, AP1M1, AC012313.9, ELN-AS1, DPH1, SNRPG, GPS2, TFIP11-DT, AC103591.3, PROCR, GTF3C5, MAGOH, AC008438.2, PLEKHJ1,
AC068831.6, RECQL4, LRRFIP2, LINC03015, AC012313.7, ALG10, UTP14A, NOL6, LY6S-AS1, ENSG00000203761, HDAC2, SNRPD2, ATP6V0D1, ARL4D, GABPA, TEX38, U8, ZNF518A, DNLZ, IFI35, CCNY, MEX3A, SORL1, CFAP126, NDUFB5,
AP001160.3, RAB5B, ATP5PF, WFDC3, ABHD5, IQCB1, SYN1, EDF1, TRMO, XPC, SUPT5H, BRD2, ENSG00000268643, AL133396.2, NDUFAF5, AL353708.3, HECTD3, ABHD11, ENSG00000223734, BCAN-AS2, CNOT2, AURKA, PSMD4, ENSG00000248925, AURKB,
DUSP11, CHCHD1, SPATA6L, PPP1R11, DLEU2, H2BC15, KLC4, NBPF11, AC012358.3, GUSBP2, ERBB3, RPL6, RAB1A, TMEM169, RMI1, ZNF354A, UQCRH, PFKFB3-AS1, RTN4, DXO, ENSG00000214826, MIR1302-3, BORCS7, LAMTOR3, SEPTIN7P13,
KIAA1191, VIRMA-DT, CAB39, MBNL2, OST4, PXK, KCTD3, PIGG, PDCD10, ALDOA, TOMM5, ENSG00000158169, CRYBB2P1, CLDN6, KAT2A, ATG101, B3GALT9, HSPB9, COPS2, ENSG00000249141, TOMM40, ACTG1P25, DCTN6-DT, CDC37L1, DCAKD,
AC002310.2, STT3B, MTIF2, GLT8D2, FKBPL, MLLT10, NFX1, VPS37A, ENSG00000272277, STARD7, FPGT-TNNI3K, EXTL2, ENSG00000255966, TRAPPC13, ZMPSTE24, DDX27, FGFR1OP2, BTBD19, GCLM, VPS39, OGFOD3, AC134772.1, RPL8, ZNF391, PIH1D1,
MRPL57, AIMP1, RACK1, CTU1, ATF6, TMEM222, LCDR, AP5Z1, RBM8A, SIK2, ZBED5, SEC61A1, SLC44A4, RSBN1L, RPUSD2, ATP5MJ, NUTM1, GADD45A, CTSA, CDC37L1-DT, RIOK2, AL161772.1, HECTD1, SNORD13, CCT7,
ENSG00000215221, ZWINT, HS1BP3-IT1, CFAP210, IPPK, CDIPTOSP, SPPL2B, POLR3A, GTF3C2-AS2, SMIM2-AS1, MFSD1, SKIC8, HSPD1, FKBP10, UTS2B, WDR82, METTL16, AKAP1-DT, ADRA1A, AC025766.1, TNKS, RIC8B, TUBB3, RNF141, LINC01126,
FLT3LG, ING3, TIPIN, G6PC1, PCED1A, ENSG00000236021, ZNF891, ABCA11P, ENSG00000258017, WDR87, PPP4R3B-DT, CRIPT, AHRR, TUBB, PMPCB, TMT1B, CHLSN, RSPH3, SNORD101, FBXO34-AS1, CACYBP, NOMO1, CENPC, CEP295, ANKMY1,
DCTN6, DYNLRB1, AC090970.2, ASCC1, PAF1, ACTR6, MEIS1, RFC3, EGLN3, ATIC, RPS21-DT, USP14, APOB, ZC3H7B, PSORS1C1, ENSG00000255517, PSMF1, KICS2, ENSG00000220804, STAT1, ENSG00000260735, BIRC5, CENPS, PPIH, ENSG00000258674,
TINF2, PCLAF, AFG2A, MBD3, EIF2S2, SPHK2, CCNL2, ENSG00000223635, LIPT1, DHODH, CFAP299, RBM14, IQGAP2, SMG7, ENSG00000232104, ENSG00000270299, HTT-AS, ZNF101, ENSG00000243024, CLHC1, SMARCAD1, TSC1, KMT5B, TASOR2, ZNF394,
ENSG00000233825, AC004223.2, PRKAR1A, CCND3, ENSG00000227036, ABLIM1, CHMP4B, REV1, DTX4, EP400, PBK, DUSP16, ZNF397, TUBGCP3, TTC12, KLHDC3, ANAPC10, PSMA3, TCAF1, MTG1, TIMM29, ZNF8-DT, TSTD3, GORASP2, LOC100507250,
VWC2L, NDUFAF3, SSC4D, KATNBL1, ZNF286A, NAGLU, AC098934.4, EPM2AIP1, GTF2H2C, THUMPD2, USP31, ING2, NPLOC4, MRPL20, FBXO31, LMF2, ENSG00000277602, AMBP, PUM2, TMEM217, PTPRS, VIRMA, ENSG00000271853, MTHFD2, SART3,
TCIM, ENSG00000145979, C2CD5, CD68, EXOC3L4, POLDIP2, TNPO3, NDUFS7, DOLPP1, PRDX2, FEN1, CTU2, STX7, UGDH, RPL12, KLB, BRCA1, C17orf75, ZNF767P, ZFAND3, AC073957.1, PROSER2, RRP1B, ANKRA2, AF129408.1,
MBD1, CTNNB1, ZDHHC1, MED13, PNRC2, RBM27-POU4F3, SNHG12, TMEM69, LOC124904039, ENSG00000272645, FBXO34, AL138762.1, COX10-DT, POLI, MC1R, NPC2, FSIP1, MCPH1, ENSG00000279446, OSBP2, RNVU1-27, ZFYVE9, SSUH2, ACAD9, MRPL20-AS1,
AP005329.3, PRRT1, ENSG00000186301, BTBD10, ENSG00000184220, VPS11, TEDC2, AC114956.3, RBM15, COQ9, ZNF280D, MIR4258, LOC105371240, ENSG00000105793, ENSG00000263307, AC004895.1, WDR27, ENSG00000225806, SS18, SRRD, MIR3678, MICOS10, TMEM184A, RUNDC3A, FYRD1,
NAPB, SNHG1, PPM1N, AC133919.2, MMADHC, B4GAT1-DT, ZDHHC16, TLE6, C2orf76, ZDHHC5, SLC60A1, MOSPD3, ACTR5, ENOSF1, LPCAT4, IPO4, TZMP1, RAD51AP1, OPLAH, HHATL, FGFR1, GGCX, ERVK3-1, MRPL47, PRPF18,
FANCM, ZNF696, CLASP1, CCNYL1, KHK, FASTKD1, MAP2K7, KDM1A, CCDC125, AC245014.3, MEA1, GCA, ENSG00000261348, ZNF442, PROC, FERRY3, ENSG00000231304, ABI2, TMCO2, GTF2I, ENSG00000260729, ADAR, IFRD1, TCP11L2, ATP2A2,
MIIP, PDLIM7, ALDH7A1, ENSG00000275198, SERPINI1, HNRNPA3, ZFPM1, FAM110A, A2M, ENSG00000275294, TRNP1, PSCA, FBF1, NOL4L, KATNB1, LYSMD1, CCNDBP1, TBP, ENSG00000230647, WDR81, HTR5A, SIRT3, DNMT3A, RPS21, MARCHF8,
PPP3CC, ANAPC7, ENSG00000275559, AC009309.1, CFLAR, AP1G1, AGFG1, JPX, ANO10, C1D, ZNF778, PEX11A, DRG2, ENSG00000245958, LOC105369167, TMEM232, ALDH6A1, DSP-AS1, DDX51, HNRNPLL, PGAM5, AC083843.2, ATL2, ZNF543, LINC01547,
RWDD3-DT, RBAK-RBAKDN, LSS, C2CD2L, RPL13P5, TAF4, MIR4727, FAAP100, NBR2, ATP6V1D, FIBP, IPO5, DYNLRB2, MAGI2-AS3, CUL5, EDEM2, METTL1, PDRG1, AMBRA1, RTTN, RPL28, ABRAXAS2, ZNF26, MPHOSPH9, RNASEH1,
ZWILCH, FARSB, LCMT2, ENSG00000258620, ENSG00000273432, LRRC59, ACIN1, ACAD10, GORAB, DNAJC16, WDR31, AC025262.1, C1orf35, AL691403.2, PKP4, ALMS1, ZNF285, NFATC4, PNMT, ENSG00000275646, PEX14, ENSG00000260526, ELP4, TGFA, RPL7A,
ENSG00000262660, CAP2, RGS14, INTS14, RPS7, ENSG00000259053, HELQ, ARL15, SERINC3, EIF3J-DT, TMEM106A, XRCC3, PSMA3-AS1, UBA1, PCMTD1, USP2-AS1, FBXO28, ATF4, OPA1, BHLHE40, SP8, CHD1, CHUK, ENSG00000235090, HCG20,
VTA1, FBXL2, BMS1P4-AGAP5, ENSG00000197912, AC243585.2, NFE2L2, RAB17-DT, CAMK2D, ENSG00000275944, ZNF268, FOXJ1, AFMID, MEIS2, MMD, RPS8, KIF20A, DHX8, GGT7, MRTFA, DCTN5, RNU5E-6P, AC245052.1, UBR7, DDX50, PRDM1,
ZC3H12A, CCDC107, GPR158, ATP13A3, MPV17, NCK1-DT, TRIM52, MKI67, STARD4, ID2, SUV39H1, MIR5093, FBXW8, UBE2J2, ZNF66, IL17RB, AC034102.3, NCBP2, RDX, ARB2A, GIN1, MROH8, PRR14L, FIRRM, FAM111A-DT,
CSTF3-DT, ENSG00000221990, C1RL, GUCD1, RREB1, SLC12A1, STK36, PPOX, VWA8-AS1, CKMT2-AS1, LAMP1, ARMC5, CTSC, RPL37A, LPAR6, CAPRIN1, PTPRN, CSTF2, GSX1, SLC2A4RG, INIP, NAA20, R3HDM2-DT, RAB18, USP48,
THBS4, LTV1, MAX, ENSG00000271443, TRMT44, CEP131, ABHD16A, EXOSC6, PDPR2P, COMMD8, RALA, CCDC57, AC137590.2, TTLL5, PON2, YIPF5, EFHC1, IGF2BP2, TOMM20, MIS18BP1, TMBIM4, DENND5A, AEBP2, DNAJB4, AC145285.6,
PSPH, ILF3-DT, AL008718.2, SPINK5, PFDN4, MRPL54, RALGAPB, MAP3K2-DT, IFT74, FAM228B, HMBS, UTP20, BUB1, ZFPL1, CLN8-AS1, TLE2, STEAP1, FBN3, ZNF548, SERINC4, ZNF572, ENSG00000255198, MYLIP, AC103952.1, CILK1,
ANLN, SDHAF1, NRIP1, IVD, MAT1A, CYREN, XPOTP1, ENSG00000274605, TAF5, ENSG00000272172, MRPL12, RABEP1, MSRA, RAF1, RUSC1, ADAM15, FAAP24, SCRN2, COXFA4, KLHDC4, PCM1, TTBK2, MED4, PELP1-DT, SRD5A3-AS1,
STAT6, HPS5, CRK, PHLDB2, SNORD58B, SNAPC2, ABCA7, ITPR1-DT, ENTREP3, AL355490.2, RSL24D1, GPR108, UTP4, CROCCP2, SGO1, YIPF2, RHOG, CARMIL2, YME1L1, SAMM50, STIL, LRRC49, FOXA2, ARHGEF16, SHMT2,
ZNF100, ENSG00000272617, SDHC, KRT18, NDUFB6, OAZ3, SHLD2, ENSG00000270024, GPATCH4, TTC38, MSANTD3, AKAP9, ZNF770, ZNF300, ZDHHC4, CDCA2, TBC1D8, THOP1, TSEN15, PYROXD1, ENSG00000227775, FER, AC009269.5, RNF34, DZANK1,
STX12, DIABLO, PPAT, PLAA, TSG101, KHDRBS3, TRAK2, DCAF17, EPC1, FRS3, CHTF8, ENSG00000167807, TLE1-DT, RPL11, ZNF714, SLC35A5, RNU2-2, AP002761.4, H2BC5, PTCD2, MICAL3, PROS1, ADCK5, LRP10, EPHA2,
BPTF, AP5M1, TMEM167A, ARV1, WDCP, ENSG00000261002, DHX40, ENY2, ENSG00000233246, MYO1F, SHFL, VPS33B-DT, CDK11A, FADS2, ZNF212, AC078929.1, EIF3A, SYNJ2BP-COX16, SNORD51, NR2F6, C5orf34, ENSG00000258957, ENSG00000279048, KPNB1-DT, STIM1,
CCDC167, UFSP1, CNIH2, SLIRP, LOC124903629, EXOC6B, NMT2, H2AZ2-DT, UBC, PTPN9, TRAPPC9, FUCA2, METTL25, RIC8A, HOOK2, YJU2, GGA3, DCBLD1, TOR1A, MIR3928, DLGAP4-AS1, CCNT2, RIOK1, HNRNPC, SNORA16A,
PIH1D2, CINP, DNM1L, ZBTB43, POLR2D
